# negative regulation of JNK cascade

Organism: Sus scrofa
Source: Gene Ontology annotations
Aspect: biological process
Evidence codes: IBA biological aspect of ancestor; IEA electronic annotation

Any process that stops, prevents, or reduces the frequency, rate or extent of signal transduction mediated by the JNK cascade.

Genes annotated directly: involved in, IEA (11):
CYLD F2RL1 FKTN GPS2 HDAC3 LOC102165807 MEN1 NCOR1 RGS2 TAOK3 TRIB1

Genes annotated directly: involved in, IBA; IEA (4):
DACT1, DUSP10, DUSP3, KLHL31

Further genes annotated to more specific terms (1):
- AIDA (axin interactor, dorsalization associated)

Identifier: GO:0046329
Synonyms: down regulation of JNK cascade; down-regulation of JNK cascade; downregulation of JNK cascade
Parent terms: is a negative regulation of MAPK cascade; is a regulation of JNK cascade
Regulates: negatively regulates JNK cascade
Child terms with annotated genes: negative regulation of JUN kinase activity (1)
